Organism: Homo sapiens
Source: RegNetwork

Targets (1):
VGF

Regulator: NPAS3 (neuronal PAS domain protein 3)
